LY-2874455
Homo sapiens, Probes & Drugs

Targets (6):
- ETV6 (ETS variant transcription factor 6): cellular pActivity 8.05
- FGFR1 (fibroblast growth factor receptor 1): inhibitor; biochemical pActivity 8.55
- FGFR2 (fibroblast growth factor receptor 2): inhibitor, modulator; biochemical pActivity 8.59
- FGFR3 (fibroblast growth factor receptor 3): inhibitor; biochemical pActivity 8.19
- FGFR4 (fibroblast growth factor receptor 4): inhibitor; covalent; biochemical pActivity 8.22; cellular pActivity 8.07
- KDR (kinase insert domain receptor): inhibitor; biochemical pActivity 8.15
